Organism: Mus musculus
Source: Enrichr library MGI Mammalian Phenotype Level 4 2024
Set type: genes associated with a phenotype
Resource: http://www.informatics.jax.org/

Genes (14):
Cibar1, Cpap, Gli3, Hoxd13, Ift122, Lrp4, Mbd4, Pax1, Pax9, Pitx1, Sfrp2, Spry4, Tyro3, Wdr35

Gene set: Polysyndactyly MP:0004083
